MOGAT2 (Homo sapiens): relations recorded in MSigDB transcription factor motif sets

MOGAT2 has its expression controlled by GATA1; GATA6; LMO2; TFCP2.